# cap-dependent translational initiation

Organism: Xenopus laevis
Source: Gene Ontology annotations
Aspect: biological process
Evidence codes: IEA electronic annotation; ISS sequence or structural similarity; NAS non-traceable author statement

The process where the cap structure, composed of a 7- methylguanosine (m7G) group and associated cap-binding proteins, located at the 5' end of an mRNA molecule, which serves as a molecular tag that marks the spot where the 40S ribosomal subunit, is recruited and will then scan in a 5' to 3' direction until an AUG codon is encountered in an appropriate sequence context to initiate mRNA translation.

Genes annotated directly (3):
- eif3d.S (eukaryotic translation initiation factor 3 subunit D S homeolog): acts upstream of or within, ISS; IEA
- mif4gd.S (MIF4G domain containing S homeolog): acts upstream of or within, NAS PMID:18025107
- slbp.L (stem-loop histone mRNA binding protein L homeolog): acts upstream of or within, NAS PMID:18025107

Identifier: GO:0002191
Parent terms: is a cytoplasmic translational initiation
